Gene set: transcriptional repressor activity, RNA polymerase II core promoter proximal region sequence-specific binding (GO:0001078)
Species: Danio rerio
Database: FishEnrichr library GO Molecular Function 2018
Set type: genes annotated to a Gene Ontology molecular function

Genes (81):
- bcl11aa (BCL11 transcription factor A a)
- bcl11ab (BCL11 transcription factor A b)
- bhlhe40 (basic helix-loop-helix family, member e40)
- bhlhe41 (basic helix-loop-helix family, member e41)
- foxk1 (forkhead box K1)
- foxk2
- gcfc2 (GC-rich sequence DNA-binding factor 2)
- helt (helt bHLH transcription factor)
- her1 (hairy-related 1)
- her11 (hairy-related 11)
- her12 (hairy-related 12)
- her13 (hairy-related 13)
- her15
- her2 (hairy-related 2)
- her4.1 (hairy-related 4, tandem duplicate 1)
- her5 (hairy-related 5)
- her7 (hairy and enhancer of split related-7)
- her8
- her8a (hairy-related 8a)
- hes1 (hes family bHLH transcription factor 1)
- hes2
- hes3 (hes family bHLH transcription factor 3)
- hes4 (hes family bHLH transcription factor 4)
- hes6 (hes family bHLH transcription factor 6)
- hey1 (hes related family bHLH transcription factor with YRPW motif 1)
- hey2 (hes related family bHLH transcription factor with YRPW motif 2)
- heyl (hes related family bHLH transcription factor with YRPW motif like)
- irf2bp1 (interferon regulatory factor 2 binding protein 1)
- irf2bp2a (interferon regulatory factor 2 binding protein 2a)
- irf2bp2b (interferon regulatory factor 2 binding protein 2b)
- irf2bpl (interferon regulatory factor 2 binding protein like)
- kdm4aa (lysine demethylase 4A a)
- kdm4ab (lysine demethylase 4A b)
- kdm4b (lysine demethylase 4B)
- kdm4c (lysine demethylase 4C)
- max (myc associated factor X)
- myef2 (myelin expression factor 2)
- myt1a (myelin transcription factor 1a)
- myt1b (myelin transcription factor 1b)
- myt1la (myelin transcription factor 1-like, a)
- nfil3 (nuclear factor, interleukin 3 regulated)
- nfil3-2 (nuclear factor, interleukin 3 regulated, member 2)
- nfil3-4 (nuclear factor, interleukin 3 regulated, member 4)
- nfil3-5 (nuclear factor, interleukin 3 regulated, member 5)
- nfil3-6 (nuclear factor, interleukin 3 regulated, member 6)
- nfxl1 (nuclear transcription factor, X-box binding-like 1)
- nr1d1 (nuclear receptor subfamily 1, group d, member 1)
- nr1d2b (nuclear receptor subfamily 1, group D, member 2b)
- nr1d4a (nuclear receptor subfamily 1, group D, member 4a)
- nr1d4b (nuclear receptor subfamily 1, group D, member 4b)
- paxbp1 (PAX3 and PAX7 binding protein 1)
- pparaa (peroxisome proliferator-activated receptor alpha a)
- pparab (peroxisome proliferator-activated receptor alpha b)
- pparda (peroxisome proliferator-activated receptor delta a)
- ppardb (peroxisome proliferator-activated receptor delta b)
- pparg (peroxisome proliferator-activated receptor gamma)
- prdm1a (PR domain containing 1a, with ZNF domain)
- prdm1c (PR domain containing 1c, with ZNF domain)
- prdm5 (PR domain containing 5)
- prox1a (prospero homeobox 1a)
- prox2 (prospero homeobox 2)
- prox3 (prospero homeobox 3)
- rb1 (retinoblastoma 1)
- rbl1 (retinoblastoma-like 1 (p107))
- rbl2 (retinoblastoma-like 2 (p130))
- rest (RE1-silencing transcription factor)
- si:ch211-262e15
- si:dkey-10f23
- si:dkey-172o19
- tcf21 (transcription factor 21)
- tshz1 (teashirt zinc finger homeobox 1)
- tshz2 (teashirt zinc finger homeobox 2)
- tshz3a (teashirt zinc finger homeobox 3a)
- tshz3b (teashirt zinc finger homeobox 3b)
- yy1a (YY1 transcription factor a)
- yy1b (YY1 transcription factor b)
- zfpm1 (zinc finger protein, FOG family member 1)
- zfpm2a (zinc finger protein, FOG family member 2a)
- zfpm2b (zinc finger protein, FOG family member 2b)
- znf219 (zinc finger protein 219)
- znf536 (zinc finger protein 536)
